role of nicotinic acetylcholine receptors in the regulation of apoptosis
Homo sapiens, Harmonizome dataset Biocarta Pathways

Link: http://cgap.nci.nih.gov/Pathways/BioCarta/h_achPathway
Set type: pathway
Association: protein-pathway associations from curated pathways
Measurement: association by literature curation

Genes (17):
- AGRN (agrin)
- PTK2B (protein tyrosine kinase 2 beta)
- RAPSN (receptor associated protein of the synapse)
- TERT (telomerase reverse transcriptase)
- BAD (BCL2 associated agonist of cell death)
- CHRNB1 (cholinergic receptor nicotinic beta 1 subunit)
- PIK3CA (phosphatidylinositol-4,5-bisphosphate 3-kinase catalytic subunit alpha)
- FOXO3 (forkhead box O3)
- SRC (SRC proto-oncogene, non-receptor tyrosine kinase)
- YWHAH (tyrosine 3-monooxygenase/tryptophan 5-monooxygenase activation protein eta)
- PIK3R1 (phosphoinositide-3-kinase regulatory subunit 1)
- PTK2 (protein tyrosine kinase 2)
- AKT1 (AKT serine/threonine kinase 1)
- CHRNG (cholinergic receptor nicotinic gamma subunit)
- FASLG (Fas ligand)
- MUSK (muscle associated receptor tyrosine kinase)
- PDPK1 (3-phosphoinositide dependent protein kinase 1)
